idiopathic scoliosis
Drosophila melanogaster, Alliance of Genome Resources disease annotations

A scoliosis with no known cause.

Identifier: DOID:0060250
Parent terms: is a scoliosis
Evidence codes: IEA electronic annotation

Associated genes (21):
- S1P (Site-1 protease): implicated via orthology, IEA based on Mbtps1 (Mmu)
- kat80 (katanin 80): implicated via orthology, IEA based on katnb1 (Dre)
- cos (costa): implicated via orthology, IEA based on kif7 (Dre)
- dtr (defective transmitter release): implicated via orthology, IEA based on dnaaf1 (Dre)
- csul (capsuleen): implicated via orthology, IEA based on Prmt5 (Mmu)
- Mayo (mayo): implicated via orthology, IEA based on Adgrg6 (Mmu)
- RunxB (Runt related B): implicated via orthology, IEA based on Runx3 (Mmu)
- CG6659 (uncharacterized protein): implicated via orthology, IEA based on dpy19l1l (Dre)
- CG1698 (uncharacterized protein): implicated via orthology, IEA based on SLC6A9 (Hsa)
- otk (off-track): implicated via orthology, IEA based on ptk7a (Dre)
- Zmynd10 (Zinc finger MYND-type containing 10): implicated via orthology, IEA based on zmynd10 (Dre)
- Ktch (Ketchup): implicated via orthology, IEA based on Adgrg6 (Mmu)
- run (runt): implicated via orthology, IEA based on Runx3 (Mmu)
- csw (corkscrew): implicated via orthology, IEA based on Ptpn11 (Mmu)
- Dhc98D (Dynein heavy chain at 89D): implicated via orthology, IEA based on dnah10 (Dre)
- RunxA (Runt related A): implicated via orthology, IEA based on Runx3 (Mmu)
- Hml (Hemolectin): implicated via orthology, IEA based on sspo (Dre)
- foi (fear-of-intimacy): implicated via orthology, IEA based on slc39a8 (Dre)
- CG13793 (uncharacterized protein): implicated via orthology, IEA based on SLC6A9 (Hsa)
- GlyT (Glycine transporter): implicated via orthology, IEA based on slc6a9 (Dre)
- CG4733 (uncharacterized protein): implicated via orthology, IEA based on ppp2r3b (Dre)
